Organism: Danio rerio
Source: Alliance of Genome Resources disease annotations
Evidence codes: IEA electronic annotation

Associated genes (1):
- tbl1x (transducin beta like 1 X-linked): implicated via orthology, IEA based on TBL1Y (Hsa)

Disease: Y-linked deafness 2
A Y-linked deafness characterized by male-limited bilateral progressive sensorineural hearing loss of variable severity, with onset in the third to fifth decades of life that has material basis in mutation in the TBL1Y gene on chromosome Yp11.2.
Identifier: DOID:0111758
Synonyms: DFNY2; TBL1Y-RELATED CONDITION
Parent terms: is a Y-linked deafness
